Transcription factor: mdt-15 (Mediator of RNA polymerase II transcription subunit 15)
Species: Caenorhabditis elegans
Database: TFLink, small- and large-scale evidence

Targets (833):
eor-2, unc-69, cav-2, ncap-1, rib-2, dnj-13, fbxa-137, mig-5, fbxa-141, cyl-1, lin-53, hil-2, ugt-20, ubr-5, fipr-17, rsp-3, tag-72, ipla-3, rsu-1, mrg-1, nhr-256, arx-7, rsp-8, rpt-6, shc-1,
dnj-14, unc-108, slc-25A42, rab-7, rps-23, sop-3, rpl-21, rpl-23, ccar-1, unc-14, vps-45, pptr-2, snf-10, rict-1, cebp-1, ska-3, rps-8, dhs-1, sws-1, mdl-1, gld-3, hut-1, lmd-2, atm-1, gpap-1,
sec-23, xbx-6, ptrn-1, pms-2, mccc-1, pap-1, rpl-18, sup-35, mlk-1, mtcu-2, tag-267, rps-13, snr-1, ego-2, zip-2, his-1, elt-6, sqv-3, ech-5, rund-1, acs-12, cct-7, cct-8, unc-23, sax-2,
atp-1, ubc-9, rps-26, vha-15, ash-2, ucr-2.1, chst-1, chil-24, pigm-1, erfa-1, dhhc-1, myrf-2, asb-2, dcap-2, aip-1, ceh-39, rps-28, lgl-1, cnnm-2, mre-11, tank-1, madf-11, eat-16, coa-3, apb-1,
atf-4, sor-3, rfc-4, lin-15B, sec-61.G, rod-1, sms-2, lin-9, rpl-36A, sdc-1, alg-5, crh-2, vps-60, sys-1, aqp-11, let-607, fib-1, rga-8, akap-17A, gcy-28, sec-12, vps-32.1, cct-2, nhr-133, rpb-11,
cogc-3, spo-11, mrt-2, dhhc-9, elks-1, nfi-1, apy-1, lin-7, atf-6, adm-2, pck-2, gmeb-1, rpl-28, ppm-1.G, sup-17, col-38, hel-1, tomm-7, rpl-12, col-72, snr-4, wht-3, rbm-12, acy-3, hmg-1.1,
rpl-31, mrpl-49, nra-2, col-71, rme-4, copb-2, pek-1, lit-1, enri-1, bath-36, hcp-6, rsd-3, gly-9, sdc-2, ric-3, lido-7, rpn-3, hira-1, rpl-3, smu-2, grk-1, rps-14, ifg-1, sec-22, wdr-5.3,
exos-9, acdh-11, tatn-1, sta-1, lin-49, vps-25, unc-94, npp-7, zwl-1, ntl-11, mib-1, dyn-1, erp-44.1, lin-36, his-3, srw-82, mrps-21, pals-27, sec-15, pqn-87, aco-1, affl-2, npp-8, icd-1, asd-1,
unc-15, flp-23, cpi-2, ppk-1, hmg-1.2, daf-19, set-16, sgt-1, hsp-16.2, fbxb-97, wdr-23, let-630, lin-54, pabp-2, adm-4, bath-25, ret-1, zip-4, mrpl-15, nhr-86, prp-19, aak-2, daf-1, ogt-1, his-48,
mbk-1, noca-1, ima-1, cee-1, algn-14, snx-13, mek-1, klp-20, clic-1, ari-1.4, pqn-51, rsp-1, nhr-49, unc-26, rps-11, hsp-16.41, ftt-2, pfd-5, tag-340, chd-1, chd-7, mob-3, ippk-1, larp-5, lpd-7,
attf-3, ckb-4, rpc-1, gcy-35, rbc-1, ins-39, dnj-11, algn-6, vbh-1, coq-5, xrep-4, tiar-1, hat-1, pola-1, rpl-7, bag-1, cdgs-1, mcrs-1, marc-6, ldp-1, nmat-2, ubc-25, calu-1, set-6, seip-1,
meg-4, lron-8, scc-2, unc-84, pqn-59, unc-60, dpy-27, rps-12, inx-3, rme-1, nasp-2, vab-10, tub-2, rpl-9, slc-46A, calm-1, rpa-2, smcl-1, atfs-1, cox-5B, madf-9, adah-1, fbp-1, wrm-1, plrg-1,
mrpl-55, mel-26, rps-17, sav-1, dnj-28, clec-104, tufm-1, rps-20, zyg-1, rpl-10a, klc-1, thoc-5, pfd-4, unc-33, gpb-2, vps-33.1, acl-2, scpl-1, srz-42, knl-3, ubql-1, lgg-2, cct-1, dcp-66, taf-4,
par-2, fkh-7, unc-73, lin-23, ran-4, cye-1, phf-31, mut-15, gfm-1, nas-29, acdh-9, cwc-15, rsa-2, vig-1, flcn-1, zip-9, snrp-40.1, agl-1, sqd-1, bmy-1, dhhc-10, eef-1A.1, sax-7, twk-5, rpl-5,
btbd-10, nspc-17, rbbp-5, ceh-21, cec-5, ccch-1, tag-124, srr-10, pqn-21, iscu-1, hmg-11, myrf-1, lron-10, apm-1, wts-1, ech-2, vha-1, syf-2, egg-5, ehs-1, hst-6, ints-4, lin-28, hgap-1, zip-1,
aars-2, let-70, cdc-42, mes-4, nhr-68, sam-4, ekl-6, spsb-1, tmem-107, nhr-47, ctf-4, pfd-1, mrpl-17, mask-1, pat-6, tos-1, calu-2, dnj-5, edc-4, sdz-1, sas-4, hex-3, mys-1, larp-1, ubc-3,
spd-1, taf-7.2, fbxb-58, pbrm-1, supr-1, rfc-2, atp-3, npp-13, madf-2, ctc-3, amph-1, rab-11.1, npp-12, drap-1, set-26, gmps-1, cyn-7, fbxc-19, nhr-48, lin-35, emb-1, rpl-41.2, rps-19, nhr-119, lec-1,
swt-4, micu-1, lgg-1, miz-1, his-24, lmtr-3, wapl-1, vps-37, ced-5, srf-3, lin-40, fau-1, cap-2, cnb-1, zfp-3, xnd-1, nhr-182, smc-3, crh-1, top-2, cisd-3.2, rpl-18A, fbxb-85, dvc-1, ssup-72,
mif-4, hda-6, nsun-1, sqv-5, unc-37, lrk-1, cpn-3, rab-5, ain-1, rps-6, cdc-48.1, mff-2, mrps-35, ran-1, hsp-110, eif-3.C, zfp-1, ntl-2.1, ida-1, fce-2, unc-76, vps-20, osgl-1, riok-1, pash-1,
amx-3, unc-16, attf-2, tpp-2, arf-1, egl-4, cJTB-like, ska-1, cox-5A, rps-3A, rab-18, wrt-3, mppb-1, drr-2, saeg-2, cec-1, cnk-1, pde-6, ceh-74, dot-1.1, tres-1, arid-1, his-72, pgph-3, gad-1,
dpy-23, nhl-2, pak-2, let-721, dpy-26, rad-54.L2, aakg-5, fli-1, pcm-1, pinn-1, rpl-11.1, cpsf-1, set-2, kin-3, oga-1, tag-353, hxk-3, pqn-36, dnc-4, ift-43, srh-89, cdk-7, coh-1, knl-2, jun-1,
egl-10, sec-61.B, anmt-1, sld-2, mdt-1.2, atad-3, mnk-1, mab-20, cyc-2.1, hsp-60, unc-40, sqrd-1, lin-13, tbb-1, puf-9, vpr-1, cox-6B, vha-12, mekk-3, agt-2, mog-3, rpl-36, tba-2, rps-24, cdt-1,
ech-1.2, unc-115, rab-14, hrpa-1, xnp-1, sknr-1, mrck-1, cdk-11.2, eef-1G, brc-1, cbp-1, aka-1, lcmt-1, nol-58, kbp-4, rpl-39, acy-1, ung-1, cacn-1, twf-2, fbxb-77, iff-2, coq-3, spcs-2, acl-5,
ahsa-1, mrps-7, mtm-3, pdi-3, atx-2, rpt-1, lin-66, sec-24.1, hpr-9, hda-11, cls-2, tag-273, tag-325, rpl-24, malt-1, nhr-59, his-4, vhp-1, ceh-20, jmjc-1, rps-18, syd-2, kcc-2, arx-4, nuo-1,
nfx-1, ifet-1, mdt-19, serp-1.1, eif-3.B, mrpl-9, bet-2, cdk-4, kel-3, ostf-4, rom-4, wwp-1, cdk-5, hrpk-1, txbp-3, ekl-4, sur-7, lact-9, sco-1, ubxn-3, wdr-20, nep-16, hrpr-1, hsp-90, dld-1,
elpc-1, tag-123, C51G7.1, rbc-2, ceh-100, tag-266, maa-1, rsf-1, cest-5.1, dpy-22, ceh-13, rsp-6, gna-1, rpl-37A, mdt-26, tmed-10, msra-1, hsb-1, fbxa-76, mes-2, mbf-1, tag-131, vha-8, nhr-64, nhr-190,
his-2, pqn-70, frm-10, rpl-11.2, mex-1, rpl-8, lin-59, lin-42, fbxa-3, scpl-3, ears-2, unc-112, ubc-6, let-99, fat-3, ttll-4, nol-56, npp-3, wip-1, spc-1, ppm-2, ekl-5, gln-3, rbd-1, cyn-10,
set-21, rpl-35, trap-3, dpm-3, hpo-11, cdc-14, ttc-4, aha-1, exoc-7, mrpl-45, ref-2, meg-3, rbr-2, hmg-20, din-1, prp-21, rsp-2, ssl-1, pole-1, vps-51, ify-1, cyk-4, atp-5, spat-1, rpl-7A,
rpn-5, phf-15, cfim-1, hlh-11, gpa-7, ufm-1, swsn-4, nstp-6, stau-1, epc-1, rpl-38, utx-1, usp-3, epg-2, nipi-3, tent-5, attf-5, acl-1, fkb-6, ceh-38, tufm-2, snfc-5, hil-7, sre-23, gly-5,
ndk-1, eel-1, rbm-28, ceh-83, daf-3, dagl-2, mihp-1, npp-6, flh-3, acs-19, pph-4.1, ufd-3, lsy-12, pcf-11, alg-1, nhr-12, tom-1, htz-1, lin-45, pdr-1, hsp-3, sucl-1, lig-4, rps-10, kgb-1,
tap-1, pab-2, glit-1, swsn-1, fubl-1, ubh-4, eas-1, pac-1, unc-50, fahd-1, mog-4, pfs-2, fbxa-90, calf-1, gsa-1, fust-1, jtr-1, pdi-6, unc-85, dcs-1, rnp-2, nol-10, lmd-3, eif-3.J, elpc-2,
pde-12, mrpl-18, alg-2, cup-2, dnj-29, cyn-4, gtsf-1, dhhc-4, ant-1.1, ppk-3, rbm-39, epn-1, srh-2, egl-30, efl-1, hmgs-1, spds-1, dnj-19, taf-12, bir-1, exc-5, ipla-6, lin-14, sym-4, rpl-19,
sec-61.A, nurf-1, chaf-1, mig-38, epg-7, epg-6, otub-2, abcf-2, cdc-73, taf-3, rpl-15, spd-5, xbp-1, mrps-28, kin-20, tasp-1, chmp-7, pld-1, hsr-9, hsp-1, jmjd-1.2, swp-1, fld-1, skn-1, copz-1,
nhr-32, mak-2, scc-1, ddx-17, klp-11, rpl-22, nrde-2, chaf-2
